# Cul4A-RING E3 ubiquitin ligase complex

Organism: Canis lupus familiaris
Source: Gene Ontology annotations
Aspect: cellular component
Evidence codes: IBA biological aspect of ancestor; IEA electronic annotation

A ubiquitin ligase complex in which a cullin from the Cul4A subfamily and a RING domain protein form the catalytic core; substrate specificity is conferred by an adaptor protein.

Genes annotated directly (3):
- CRBN (cereblon): part of, IBA; IEA
- CUL4A (cullin 4A): part of, IBA; IEA
- TRPC4AP (transient receptor potential cation channel subfamily C member 4 associated protein): part of, IEA; IBA

Genes annotated directly: part of, IEA (7):
- WDTC1 (WD and tetratricopeptide repeats 1)
- GLMN (glomulin, FKBP associated protein)
- DDB1 (damage specific DNA binding protein 1)
- DET1 (DET1 partner of COP1 E3 ubiquitin ligase)
- ERCC8 (ERCC excision repair 8, CSA ubiquitin ligase complex subunit)
- DTL (denticleless E3 ubiquitin protein ligase homolog)
- DCAF15 (DDB1 and CUL4 associated factor 15)

Identifier: GO:0031464
Synonyms: CDL4 complex; CRL4 complex; cullin-RING ligase 4A; DCX complex
Parent terms: is a Cul4-RING E3 ubiquitin ligase complex
